SNU119
Homo sapiens, Harmonizome dataset CCLE Cell Line Gene CNV Profiles

cell line derived from ovary (Cancer Cell Line Encyclopedia)

Set type: cell line
Association: gene-cell line associations by copy number variation of gene across cell lines
Measurement: copy number variation by microarray

High copy number (1513):
GZMA, XXYLT1, KIF5C, NRBP2, PUF60, MIR937, SCRIB, CCDC166, LINC02878, MIR4664, SACK1H, MAPK15, IQANK1, SCX, HSF1, BOP1, SLC39A4, DGAT1, VPS28, ZNF623, SLC52A2, CATSPERQ, FBXL6, SCRT1, CPSF1,
MIR939, MIR1234, GSDMD, NAPRT, MROH6, ADCK5, MAFA, PYCR3, TIGD5, EEF1D, RHPN1, ZC3H3, RHPN1-AS1, GFUS, MYNN, TERC, ACTRT3, EPPK1, CHRAC1, MIR4634, FLJ16171, MSX2, AGO2, DRD1, SFXN1,
CPLX2, HRH2, JRK, LYPD2, SLURP1, THEM6, ARC, GML, CYP11B1, PSCA, LOC100288181, LY6K, LY6E, CYP11B2, ADGRB1, LY6S-AS1, LY6E-DT, LOC643201, LOC100507387, GPX8, DDX4, DHX29, MTREX, CDC20B, MCIDAS,
CCNO, MIR449C, MIR449B, MIR449A, MIR5687, RNF138P1, PLPP1, SLC38A9, FAM153B, TBC1D9B, SQSTM1, LTC4S, MIR1229, MGAT4B, MRNIP, MAML1, CANX, LY75, LY75-CD302, GMCL2, CLK4, HNRNPAB, PHYKPL, PROP1, ZNF354A,
ZNF454, AACSP1, ZNF354B, GRM6, ZNF879, ZNF354C, ZFP2, RUFY1, HNRNPH1, LOC728554, EXOSC4, SHARPIN, MAF1, GPAA1, CYC1, WDR97, OPLAH, COL23A1, IL31RA, IL6ST, ZNF707, PABPC1P2, NHP2, RMND5B, N4BP3,
FAM153CP, MROH5, GPR20, LINC01300, PTP4A3, WDR77, OVGP1, C1orf162, CHI3L2, DENND2D, CIMAP3, CEPT1, DRAM2, LRIF1, CD53, PGBP, RAP1A, LINC01160, DDX20, INKA2-AS1, INKA2, ESM1, CHIA, KCNK9, ATP13A2,
MFAP2, FAM135B, KIFC2, ZFTRAF1, FOXH1, TONSL, GPT, LRRC24, LRRC14, C8orf82, ARHGAP39, RECQL4, PPP1R16A, SLC33A2, ZNF34, ZNF251, EPC2, GZMK, DENND3, MIR661, GRINA, PARP10, SPATC1, PLEC, TRAPPC9,
ZNF696, ZFP41, GLI4, TOP1MT, ZFAT-AS1, GPIHBP1, LINC00051, MIR4472-1, TSNARE1, CDHR2, FAF2, RNF44, ARL10, KIAA1191, CLTB, HIGD2A, NOP16, LOC202181, B4GALT7, SIMC1, ADAMTS2, SLC45A4, KCNA10, KCNA2, CYMP,
KCNA3, PROK1, SLC16A4, LAMTOR5, KCNC4, LOC440600, RBM15, NMT2, FAM171A1, ITGA8, UBL4B, SLC6A17, STRIP1, ALX3, CSF1, AHCYL1, ARHGAP15, OR2Y1, LINC00847, HEIH, MAPK9, MGAT1, GFPT2, ZFP62, SCGB3A1,
CNOT6, FLT4, MIR340, RASGEF1C, RNF130, GSTM3, EPS8L3, ZEB2-AS1, GSTM5, ATP5PB, MROH1, HGH1, SPATA31J1, CBY3, BTNL8, MIR4638, TRIM41, SNORD96A, SNORD95, RACK1, ACVR2A, ORC4, C8orf33, ZNF16, ZNF250,
ZNF7, COMMD5, RPL8, ZNF517, ZNF252P-AS1, ZNF252P, TMED10P1, SMARCC1, FAM193B, TMED9, PDLIM7, DDX41, DOK3, MIR30D, MIR30B, GPRIN1, SNCB, MIR4281, EIF4E1B, TSPAN17, LY6H, TRIM52, NMBR, BNIP1, NKX2-5,
STC2, LOC285593, TAAR3P, TAAR1, TAAR2, TMEM212, ZEB2, GSTM4, PFN3, F12, GRK6, SLC34A1, DBN1, PRR7-AS1, PRR7, RGS14, LMAN2, RTP1, MXD3, PRELID1, RAB24, TAAR5, STX7, TAAR6, TAAR8,
TAAR9, POLE2, KLHDC1, GAP43, BTNL9, ADAT2, MIR3134, LOC153910, HIVEP2, BOD1, LOC285740, HYMAI, PLAGL1, LTV1, SF3B5, STX11, ZC2HC1B, BTNL3, YWHAE, CRK, SNORA33, SNORD101, SNORD100, RPS12, SLC18B1,
COL22A1, TRARG1, ST6GAL1, VTA1, SDHAP2, HHLA1, OC90, EFR3A, VNN2, VNN3P, ADGRG6, VNN1, MIR570, LOC286094, ZXDB, ZFAT, DLG1, CDC14A, UIMC1, FGFR4, ZNF346, HK3, FAAH2, NSD1, MIR4256,
WNT2B, LRIG2, KYNU, PLD1, WDR47, PEX3, ELAPOR1, AKR7A2P1, CFAP276, TAF13, TMEM167B, FUCA2, SCARNA2, TEX41, GPSM2, MIR569, RPL22L1, EIF5A2, RPL39L, RTP4, SST, MASP1, SORT1, MYBPHL, SARS1,
CELSR2, PSRC1, PSMA5, AMIGO1, GNAI3, SYPL2, AMPD2, CYB561D1, ATXN7L2, GPR61, GNAT2, MIR197, RTP2, GGACT, BCL6, LOC100131635, NXPH2, PBOV1, MIR3145, HEBP2, SPOPL, ARFGEF3, NHSL1, ZXDA, PYDC2,
ST3GAL1, MBD5, CCDC50, NHSL1-AS1, CCDC28A, LOC100507462, ABRACL, REPS1, CITED2, LOC645434, HECA, LOC100132735, OR2V2, TRIM7, TXLNB, OR2V1, LINC01277, PTK2, MIR4797, DLG1-AS1, NSG2, C5orf47, CPEB4, PHACTR2, HPYR1,
MIR5194, ASAP1-IT1, ASAP1, ASAP1-IT2, CYRIB, FAT1, TLR3, UNC5A, ST7L, MIR1468, CHIAP2, BDH1, CROCC, LOC643441, SFMBT2, SLC7A14, FYTTD1, ITIH5, RPL35A, FLJ38576, QTMAN, FOXR2, RRAGB, USP51, MAGEH1,
MIR4536-1, CLDN11, FNDC3B, MIR942, TTF2, TRIM45, VTCN1, CD101, CCN4, NDRG1, TAFA3, RHOC, MOV10, PPM1J, CAPZA1, SLC2A2, TNIK, PRKCQ-AS1, SLC16A1, YY1P2, PRKCQ, HNMT, KCND3, GMNC, ANKRD55,
TMEM207, CLDN16, UTS2B, OSTN, TCF21, LINC01312, TBPL1, CLDN1, KCNQ3, ECT2L, ADAMTS16, MIR4276, HMGB2, HPGD, SAP30, HAND2, HAND2-AS1, SCRG1, LINC00290, CEP44, FBXO8, LMLN, GALNT7, KHDRBS3, LINC00326,
UFSP2, LRP2BP, ANKRD37, PDLIM3, CFAP96, CCDC110, ADORA3, CLCC1, DNAAF11, AMER1, ASB12, LPP-AS2, FLJ42393, ADAM29, MTNR1A, MIR922, LRCH3, ITIH2, KIN, ATP5F1C, F11, TAF3, RUBCN, GATA3-AS1, KLKB1,
CYP4V2, GATA3, VCF2, PAGE5, MTRNR2L10, PAGE3, GOLIM4, CDKN2A-AS1, MIR4465, MAN1A2, MIR320B1, CD2, MIR3668, SLC35D3, NHEG1, IL20RA, F11-AS1, MUC20, PERP, IGSF3, RAB3GAP1, MAP3K19, SLC2A12, BCLAF1, MTFR2,
ADCY8, P3H2, LINC01010, MAP7, MIR551B, SLED1, ACSL1, MIR3945, LOC731424, HMGA1P7, CDKN2B, STOX2, LOC728175, UTRN, GLRA3, SGK1, DRC9, SPIN4, LOC399715, CDKN2A, PHF20L1, SLA, TG, TMEM71, GSDMC,
PDE7B, CCDC74A, LINC01239, DMRTA1, MIR944, ARHGEF9, MTMR8, ANKRD18DP, SKIL, PRKCI, LYPD1, LINC03124, CDRT15P3, ACMSD, CCNT2, CCNT2-AS1, LINC01093, HELT, FBH1, ANKRD16, IL15RA, MIR3155B, MIR3155A, RBM17, GDI2,
CDKN2B-AS1, IL1RAP, CTTNBP2NL, IL2RA, MTAP, CFAP97, SLC25A4, ITIH6, TRO, PFKFB1, SNORA11, MAGED2, PAGE2B, UBQLN2, KLF8, TENT5C, PTGFRN, UQCRBP1, IL22RA2, OLIG3, LOC100130476, TNFAIP3, IFNGR1, ZRANB3, CENPU,
CASP3, SNAR-I, CBLN1, ALDH8A1, MIR3662, C16orf78, MAP3K5, CD58, TNFRSF11B, MGC45800, EMB, MAL2, SORBS2, LINC00707, NRG2, LOC339975, TRAPPC11, CLDN22, CLDN24, RWDD4, LOC389247, ING2, CDKN2AIP, RAB6D, LINC01120,
GALNTL6, SPATA4, SPCS3, LOC100288911, LINC01278, PFKFB3, LCT, MCM6, ATP1A1, LOC100507600, ATP1A1-AS1, WDR3, UBXN4, MIR128-1, LPP, CXCR4, DARS1, MIR1305, NHLH2, CASQ2, VANGL1, SNX25, ALAS2, APEX2, PAGE2,
LRRIQ4, SAMD7, LOC100128164, SEC62, GPR160, LSG1, FAM43A, WWC2-AS2, CIBAR1P2, IRF2, GDAP2, MGC2889, PLAAT1, TENM3, ATP13A5, ASB13, ATP13A3, GP5, ATP13A3-DT, CPN2, LRRC15, LINC00887, HES1, LINC00700, NBPF6,
ENPP2, EGFEM1P, TPRG1-AS2, LRRC34, TPRG1, SLC22A15, ENPP6, PHC3, TSHB, TSPAN2, CCN3, PEX7, DSCC1, MED30, TMEM44-AS1, TMEM44, AGA, SPIN2A, SPIN2B, NEIL3, TAF2, CALML5, UCN3, TUBAL3, CALML3,
NET1, WARS2, TBX15, FAM168B, PLEKHB2, PAK2, CEP19, SENP5, PIGX, GPATCH11, ASB5, STRN, FEZ2, HEATR5B, VIT, CEBPZ, SULT6B1, CEBPZOS, WDR17, KAZN, MELTF-AS1, ARHGEF4, EIF2AK2, MAB21L3, N4BP1,
CFC1, DCTD, SPAG17, GPR148, AMER3, MIR4784, AARD, RAD21, RAD21-AS1, MIR3610, LOC150776, MAGI3, LOC401010, WWC2, EYA4, NGF, KLF6, UTP23, FAM149A, HAS2-AS1, HAS2, TRIML2, ZFP42, TRIML1, TASOR2,
GSTM2, LRRC31, LOC100507391, SAMD12-AS1, MELTF, HENMT1, EEIG2, LINC00200, SACK1A-AS1, ZHX2, VAV3-AS1, DIP2C-AS1, MIR5699, TRPS1, MIR3679, TMEM163, PITRM1-AS1, MIR4789, PITRM1, NCBP2, IDI1, IDI2-AS1, SPIN3, IDI2, GTPBP4,
NCBP2AS2, PCYT1A, LINC00885, TM4SF19, DYNLT2B, TM4SF19-DYNLT2B, SLC51A, WDR37, ZDHHC19, PIGZ, RNF168, UBXN7, SMCO1, WDR53, POTEE, LOC440910, PRKD3, NRROS, NDUFAF7, QPCT, AHI1, MYB, PLAA, VEGFC, RB1,
CRIM1, SLC25A24, TUBB8, MTERF3, NBPF4, SLC30A8, ELAVL2, EIF3H, SIAH1, LOC100507577, LONP2, LRRC19, LOC647323, DPPA2P3, OPA1-AS1, ADARB2-AS1, FNDC7, PRPF38B, DERL1, SACK1A, MIR4663, C8orf76, TBC1D31, IFNE, MIR31,
COLEC10, AHI1-DT, SHCBP1, SYCP1, ADARB2, LARP4B, HAO2, HSD3B2, HSD3B1, CD8A, CD8B, PRMT6, SAMD12, MTBP, PSMB4, PFKP, IFT74, HSP90AA4P, CYP4F30P, SIKE1, RBMS3, FGF12, PHTF1, LOC100506422, IFNA1,
IFNA8, IFNA2, IFNA13, KLHL9, IFNA6, IFNA5, IFNA17, IFNA21, IFNA14, IFNA7, IFNA4, IFNW1, OPA1, MIR31HG, ABCC11, ABCC12, NETO2, IFNA22P, SYT6, IFNB1, DCLRE1B, BCL2L15, PTPN22, OLFML3, AP4B1,
RSBN1, AP4B1-AS1, HIPK1, LINC00964, ZNF572, SQLE, EXT1, ZMYND11, TRIM33, MZT2A, KLHL38, RNF139, TYW2, HDIP1, ZHX1, ZHX1-C8orf76, ANXA13, POGZ, FCGR1CP, HSD3BP4, LY6D, LYNX1, CAAP1, NRAS, CSDE1,
MED15P9, CCDC74B, WHAMMP1, TNK2, MRPL13, GPM6A, LINC00536, FAM91A1, IFNA16, TP63, DCDC2, MST1L, DNAJA2, R3HDM1, ANKRD26P1, AP5M1, FAR2P2, SPATA42, AKNAD1, STXBP3, LINC00701, HACD4, TUSC1, LOC400684, ZNF507,
ACAP2, DENND2C, BCAS2, MYLK3, VPS35, GPT2, ORC6, AMPD1, DIP2C, ATAD2, NTAQ1, FER1L6-AS1, MB21D2, TSPYL5, TATDN1, ANAPC1P1, IFNA10, TUBA3E, MZT2B, SMPD4, DEPTOR, KTN1, KTN1-AS1, LINC00520, RPL13AP3,
TBPL2, ATG14, DLGAP5, LGALS3, FRG1, EVA1C, SNORA80A, URB1-DT, URB1, EXOC5, IMP4, VMA22, PTPN18, KCNH5, FBXO34, TMEM65, ITFG1, SNTB1, FBXO32, MTSS1, NDUFB9, NTNG1, CCDC198, NAA30, FERMT2,
GNPNAT1, ERO1A, PSMC6, STYX, ATP13A4, SPMIP9, EIF2AK3, LINC00977, KIAA0586, DACT1, FER1L6, TIMM9, TOMM20L, LYPD6, L3HYPDH, GPR135, JKAMP, FOXI3, COL14A1, TRIB1, GPHB5, PSMA3, ARID4A, PSMA3-AS1, FOCAD,
THNSL2, DAAM1, MAPK1IP1L, MIA2, GEMIN2, LOC100288846, TRAPPC6B, PNN, RHOJ, MDFI, DPY19L3, PELI2, RPS6, RRAGA, ACER2, SCARNA8, PLIN2, NSMCE2, MIR663B, HAUS6, CPQ, VAV3, ANKRD30BL, DNAJC15, PTGER2,
H2BP1, FCGR1BP, TMEM260, SIX6, C14orf39, OTX2, SIX1, OTX2-AS1, DDHD1, LRP1B, MIR4308, SAMD4A, GCH1, DHRS7, PCNX4, PPM1A, RPIA, ANKRD36BP2, MIR4436A, TRMT5, SAXO1, ACTR10, MMADHC, AKR1C8, FBXO33,
CCDC175, WDHD1, SOCS4, SERTAD4BP, SIX4, MIR4474, MIR491, MLLT3, MIR4473, NBDY, SMYD1, FABP1, KRCC1, MIR4780, ARL5A, CDC50B, AKR1C3, SLC24A2, MNAT1, DENND4C, WASHC5, PTGDR, RUMY2, LRFN5, RTN1,
NID2, TXNDC16, LINC00705, TUBA3D, MANCR, GPR137C, AKR1C4, SLC38A6, MIR3152, CNIH1, GMFB, FRMD6-AS1, CDKN3, CGRRF1, LOC220729, RND3, AKR1E2, MIR5580, SYT16, AKR1C6P, EMBP1, CACNB4, LYPD6B, AKR1C1, FRG2,
NCKAP5, RTRAF, ABHD12B, PYGL, BMP4, TMX1, LINC00640, THOC3, SNAPC1, HIF1A-AS2, POTEF, EHD3, STAM2, XDH, LRAT, RBM46, SLC35F4, ARMH4, CAPN13, FBXO45, ADAMTSL1, AKR1C2, PRPF40A, GPR88, DMAC2L,
CDKL1, MAP4K5, ATL1, SAV1, HIF1A, FRMD6-AS2, FRMD6, ADAM30, LINC00622, MYADML, SPOCK3, VCAM1, LINC01349, RIF1, MIR4773-2, MIR4773-1, TNFAIP6, MAP9, NPY2R, CAPN14, NEB, GALNT14, NIN, NMI, RBM43,
UQCRB, PRKCH, PRIMPOL, LINC01060, TRIM9, ACKR4, L2HGDH, UBA5, NPHP3, NPHP3-AS1, ZNF697, LINC03033, NBPF7P, ACAD11, REG4, HMGCS2, KRTAP4-8, NPHP3-ACAD11, MIS18BP1, DNAJA1P5, TSLIG3A, NOTCH2, DPY30, LINC00861, SH3GL2,
ARL6IP6, GUCY1B1, TDO2, ASIC5, NLRC4, YIPF4, SLC30A6, SNORD127, LINC01098, FKBP3, MIR4765, SRD5A2, PRPF39, FANCM, TOPBP1, CDV3, LOC100271832, BFSP2, LINC01588, LINC01599, VCPKMT, SOS2, ARF6, CBR4, OLFM3,
TLL1, DNAJC13, TTC39B, LOC389705, PSIP1, ACP3, LOC100506122, TFRC, CER1, PATJ, SPAST, SLC30A7, NFIB, DPH5, S1PR1, PALLD, RPL10L, DIPK2B, TF, RASGRP3, FAM218A, TRIM61, SEC22B, TTC27, APOD,
PPIAL4E, TMEM192, TRIM60, HSP90AA6P, LINC00583, AADAT, CCDC171, SNAPC3, CNTLN, LBH, FMNL2, FREM1, YPEL5, LOC100144595, SMIM31, SRPRB, PHKB, GK3, MSMO1, MIR578, GASK1B, NEMF, KLHDC2, APELA, LINC00486,
NR4A2, RNPC3, HNRNPCL2, DUSP21, ANXA10, NEK1, PHGDH, CLCN3, HPF1, SH3RF1, MPDZ, TXNDC17, MED31, DDX60L, KCNJ3, ZDHHC21, GPD2, RPRM, LOC645166, TMEM144, C3orf36, FMO1, LOC340017, RAB6B, CDKN1B,
COL11A1, KRABD4, MFAP3L, FMO4, BNC2, PPP1R2, DDX60, KIAA0753, LINC01235, FUNDC1, NDP, CACNA1G, LOC100506085, PADI4, MAGED1, MIR548Y, FNIP2, CTSO, C4orf46, ETFDH, AMOTL2, PADI6, NUDT11, RCC2, KY,
SLCO2A1, ANAPC13, MIR4788, MIR613, GPR19, CEP63, LOC100129138, CHST7, KCNAB1, ZNF674-AS1, IGSF21, ACTL8, GUCY1A1, PADI1, MARCHF7, CD302, GMPS, WDSUB1, MIR3688-1, MIR3688-2, IWS1, SPMIP2, ERCC3, CYP27C1, MAP3K2,
PROC, MIR4783, SDHB, GSPT2, XAGE5, PPID, KLHL2, RAB6C, RAB6C-AS1, ACVR1C, LOC389033, KDM6A, CPE, HS6ST1, GYPC, RYK, DUSP16, LINC01545, RP2, SLC38A5, FTSJ1, UXT, UXT-AS1, CXXC1P1, SLC9A7,
ZNF674, RAPGEF2, ERMN, GLRB, RXFP1, PADI2, EFHC2, LCLAT1, KCND1, OTUD5, PORCN, SYP, GPKOW, PRAF2, WDR45, PLP2, PRICKLE3, TFE3, CCDC120, GRIPAP1, ARHGEF10L, UGGT1, GRIA2, ACOXL, SPANXN5,
ZC3H8, LINC00648, ZC3H6, RGPD8, FBLN7, NUDT10, BMP15, ACVR1, CYTIP, LOC388692, ECRG4, UXS1, RGPD3, DDX47, GALNT5, BCL2L11, APOLD1, CREBL2, MIR614, GPRC5D, LOC100506314, HTR7P1, LTBP1, LIMS2, GPR17,
MYO7B, TIMP1, MIR4769, ARAF, SFT2D3, CFP, ELK1, PCCB, MGAT5, SDHAP1, LRATD2, MERTK, NBPF14, TMEM87B, ST6GAL2, SLC20A1, FLJ42351, BAZ2B, PQBP1, TIMM17B, ERAS, PIM2, SLC35A2, PCSK1N, EBP,
WDR13, GLOD5, TBC1D25, WAS, RBM3, SUV39H1, GAGE5, GAGE4, GAGE13, GAGE8, PAGE1, FOXP3, PPP1R3F, GAGE7, DGKK, GAGE12I, GAGE12J, GAGE12F, GAGE2D, GAGE2E, GAGE2A, GAGE2B, GAGE2C, MAGIX, GAGE12C,
GAGE1, GAGE6, GAGE12H, GAGE12B, GAGE12D, GAGE12E, GAGE12G, ZNF41, SAP130, POLR2D, AMMECR1L, IL1A, IL1B, IL36RN, IL36A, IL36B, IL38, IL37, IL36G, ANAPC1, XAGE3, NBPF15, ANP32CP, TANC1, DDX18,
LINC01559, MIR558, CHCHD5, POLR1B, TTL, PLGLA, RPL13AP20, HEBP1, RGN, SSX5, JADE3, SYN1, ZNF182

Low copy number (746):
CES1P1, C2CD4B, CCN1, GBP1P1, CALB2, C1orf52, RPS27L, TPM1, LRRC4C, ALX4, LRRC8C-DT, MIR190A, LOC646626, LOC100128398, SSX2IP, C16orf46, ZNF606, ZNHIT6, SPARC, CYP19A1, LINC01364, C2CD4A, MGC15885, LRRC8C, LRRC8B,
CLCA1, LINC01140, LMO4, LACTB, MIR548G, SH3GLB1, ODF2L, MCOLN3, MCOLN2, GEMIN8P4, APH1B, IL34, LINC00926, BCL10, SNAP25-AS1, MTSS2, MIR4423, ZNF326, CLCA3P, CDC7, HSP90B3P, HFM1, AP4E1, DCAF13P3, TRPM7,
MIR4712, USP50, GABPB1-AS1, HDC, GABPB1-IT1, USP8, FGF7, DTWD1, BARHL2, EID1, VAC14-AS1, GNAO1-AS1, MIR3935, LOC283856, GNAO1, ADRA2A, RPL13AP6, HSP90AB4P, MIR4680, PDCD4-AS1, BBIP1, GPAM, TDRD1, MIR2110, SMNDC1,
ADRB1, DCLRE1A, PLEKHS1, MIR4483, NHLRC2, CASP7, ZDHHC6, MIR4295, UNC5C, TRPM6, MIR3973, RAG1, RAG2, FJX1, TRAF6, FBXO3, MIR1343, C11orf91, CAPRIN1, NAT10, GCNT3, BNIP2, CD44, FAM81A, CCNB2,
MIR2116, SLTM, LDHAL6B, RNF111, MRPL45, GPR179, HNF1B, ZNF644, DUSP14, CREB3L1, MIR4688, MDK, DGKZ, CHRM4, HARBI1, ATG13, MIR3160-1, MIR3160-2, KITLG, RLIG1, TMTC3, CEP290, SLC35C1, ZC3H11D, MAPK8IP1,
FREY1, CRY2, F2, ZNF408, ARHGAP1, LINC02716, LOC100507384, LARGE2, PEX16, DUSP6, LHX1, C17orf78, DDX52, SYNRG, RASSF2, SCAMP1, NLE1, RAD51D, FNDC8, SLC35G3, RFFL, RAD51L3-RFFL, UNC45B, LYZL6, HEATR9,
CCL5, SLFN12L, CCL16, GAS2L2, CCL23, PGBDF, MMP28, RASL10B, CNIH3, SNORD7, SLFN14, PEX12, CCL15, TAF15, CCL18, AP2B1, CCL3, MRM1, DHRS11, ZNHIT3, PIGW, GGNBP2, CCL4, MTTP, ADH7,
TRMT10A, C4orf17, SPPL2A, MIR147B, AFG2B, GATM, COXFA4L3, SLC30A4, BLOC1S6, SLC28A2, HMGN2P46, LIPC, NDUFAF4P1, MIR4716, GALK2, GTF2A2, ACSL5, TMEM41B, DAPP1, DDIT4L, H2AZ1, DNAJB14, LOC256880, LAMTOR3, LINC01216,
CISD2, CENPE, TACR3, GBP5, GBP7, GTF2B, SECISBP2L, PKN2, GBP4, POC1B-GALNT4, GALNT4, DUT, MYEF2, CTXN2, SLC24A5, CEP152, RDM1, SNORD71, SNORA70D, PHLPP2, IST1, ATXN1L, ZNF821, TAT, MARVELD3,
ZNF23, CHST4, ZNF19, DUSP5, SMC3, ADH1B, CRLF3, ADAP2, DPRXP4, TEFM, TP53I11, SYT13, TBC1D29P, SLC27A2, METAP1, ADH4, PCNAP1, ADH5, EIF4E, ADH1A, MIR3684, MIR4733, VAC14, GABPB1, ACCSL,
EXT2, ACCS, C11orf96, HSD17B12, SEC14L1P1, MIR2909, HCCAT5, MINDY2, PKHD1, ATP8A2, SELENOF, SOCS7, EPOP, RAB8B, MIR147A, LPCAT2, LOC728084, MIR4713, CAPNS2, CGNL1, CES1P2, ZNF419, NUP93, TIPE3, VPS13C,
SYDE2, SHOC2, FHIP2A, PDCD4, MIR628, PIGB, PIERCE2, CCPG1, TRUB1, HABP2, ATP2B1, TRIM44, LMO2, ELF5, KIAA1549L, CAT, FOXB1, YWHAEP7, AMBRA1, CHST1, GBP6, SUZ12, ZNF830, LIG3, CCT6B,
MIR632, C17orf75, ARGFXP2, POLR2M, SLFN5, LHFPL2, CCL2, RHOT1, CCL11, TMEM98, CDK5R1, PSMD11, SH3GL1P1, CCL8, LRRC37B, TMEM132E-DT, CCL14, CCL15-CCL14, RNF135, ZNF207, POC1B, PYGO1, DNAAF4, PRTG, DNAAF4-CCPG1,
SQOR, COPS2, AATF, ZNF280D, BDH2, SLC9B2, MANBA, PPP3CA-DT, FBXW12, NPNT, RAB32, DCPH1, RMND1, KATNBL1P6, MYCT1, ZBTB2, FBXO5, MTRF1L, VIP, KYAT3, GBP2, GBP1, RBMXL1, AKAP12, ULBP3,
RAET1K, RAET1E, ULBP2, ULBP1, RAET1G, LRP11, HS2ST1, CLDN20, TFB1M, NOX3, IYD, TXNL4B, AP1G1, RAB27A, LOC221122, RFX7, ATAD5, WWC1, ADH6, THRB, EPM2A, TMEM132E, XPNPEP1, VWA2, ATMIN,
CENPN, CMC2, ANXA2, IRX6, MIR670, ALKBH3, MIR129-2, ALKBH3-AS1, MIR3199-2, MIR3199-1, TTC28-AS1, PITPNB, CXXC4, INTS12, CTBS, CCDC66, UTP6, COPRS, DDAH1, GLDN, TMOD2, LEO1, LYSMD2, SCG3, DMXL2,
HNRNPKP3, ONECUT1, LINC01555, CLCA2, SLC6A2, API5, ABAT, LOC100507205, RSL24D1, NRAP, APIP, SHROOM3, ADAM10, LOC440434, FBXO30, CYP20A1, PMFBP1, ITPRIP, CLCA4, RAPH1, CCL7, AA06, AQP9, SLFN11, SPACA3,
STPG2, TCF7L2, MYO1D, MIR1266, BCL2L10, GNB5, MAPK6, DHX38, PDHA2, PTRH2, CLTC, CES1, CCL1, IFTAP, FAM227B, MIR21, PDHX, MNS1, TEX9, ABLIM1, EMCN, SLC39A8, SLC9B1, NFKB1, CMTR2,
AIMP1, GIMD1, MIR548D1, MIR548AA1, CCDC186, LOC100128176, RAET1E-AS1, RAET1L, NUP43, PPIL4, TSPAN18, CNKSR3, SHC4, COMMD9, DHODH, PGM5-AS1, LRRC37BP1, SH3GL1P2, CD82, SLC12A1, MIR548B, LOC100507053, TTC17, TBC1D3H, GCSH,
EHF, SMARCAD1, FBN1, BMPR1B, LOC100507557, GTF2E2, LPAR3, ARPP19, LRRC8D, DNAI3, CES5A, TECTB, PAMR1, SLC1A2, ABI2, MIR4725, MIR365B, MIR193A, CCL13, SLFN12, SLFN13, ATOSA, MYO5C, ADH1C, VTI1A,
GSTCD, LOC145783, PHF21A, PCMT1, DKK2, RGS17, ADGB, SUMO4, ZC3H12D, KATNA1, STXBP5, GINM1, TIAM2, IRX5, CRNDE, PRKACG, PABIR1, TMEM252, PRDM11, FAM184A, ATOH1, LOC643802, AKTIP, IRX3, TMOD3,
RAP1GDS1, SRCIN1, TLN2, MMP2, STX18-AS1, ARHGEF38-IT1, RHBDL3, SAMD5, PPP3CA, UBE2D3, TAB2, CYLD, CCDC170, ATP8B4, HPR, HP, PKD1L3, ENTREP1, BANCR, PGM5, EXTL2, SWT1, SALL1, GRM1, RPGRIP1L,
ABTB2, PDLIM5, ARHGAP23, AFAP1L2, GUCY2GP, CD59, MYO5A, MIR4724, TOX3, SCAF8, BANK1, TCF12, PLEKHA7, TBCK, BRD7, HEATR3, SNX20, ADCY7, CNEP1R1, NOD2, UST, ESR1, MYO1E, LINC00919, TET2,
TTC28, VMP1, OPRM1, TBC1D3C, NEDD4, ITGA1, PLEKHG1, SUZ12P1, ATRNL1, PRR5L, CCL4L1, CCL4L2, IGF1R, LINC02911, GCOM1, MYZAP, NPHS2, RBM20, LHX3, MSI2, CASC16, TENT4B, TJP2, MAMDC2, SHPRH,
PLA2G4F, QSOX2, LDLRAD3, IPCEF1, RAB11FIP4, VPS13B, CCL3L1, CCL3L3, DOCK2, ZNF423, LATS1, PPP1R14C, ARHGEF38, WDR72, RBL2, NKD1, EVI2A, OMG, EVI2B, HPGDS, TADA2A, COL24A1, TPSG1, ALDH1A2, RAI1,
CHD9, HYDIN, NPY4R, GABRG2, ASF1A, ICE2, MCM9, TSPAN5, SEMA6D, LOC285074, CACNA1H, MYO19, FXN, FTO, RORA, PPA2, THSD4, NF1, PIP5K1B, STXBP5-AS1, PRIM2, CTBP2, AXDND1, ZNF14, LMTK1,
CDYL2, GALNT18, SASH1, PRKN, ZFHX3, QKI, OR52N1, OR52N5, MXI1, GARIN6, SMYD3, TGFBR3, APBA1, SYNE1, MTHFD1L, MSTN, ORMDL1, PMS1, ASNSD1, SLC40A1, HIBCH, CNTN4, INPP1, MOB4, MARS2,
RFTN2, TFF2, MIR1245A, MIR1245B, MIR3606, COL3A1, DIRC1, MIR3129, COL5A2, SRSF2, MIR636, METTL23, JMJD6, ST6GALNAC1, ST6GALNAC2, AKAP19, ANKAR, NEMP2, MFSD6, HSPE1-MOB4, HSPE1, HSPD1, COQ10B, SF3B1, AGAP1,
CAPN6, RHBDF2, PRPSAP1, UBALD2, SNORD1C, SNHG16, SNORD1B, SNORD1A, OSGEPL1, NAB1, NABP1, AANAT, SPHK1, FBF1, FOXJ1, MXRA7, GRB7, CYGB, PRCD, WDR75, CELA3A, UBE2O, MRPL38, TRIM65, RNF157-AS1,
RNF157, BOLL, ZACN, GALR2, EXOC7, CDK3, EVPL, TMEFF2, RIPPLY1, MORC4, MYO1B, TEN1, TEN1-CDK3, ACOX1, ACACA, QRICH2, MFSD11, IKZF3, PWWP3B, PSMD10, GLS
